Disease: toxoplasmosis
Species: Xenopus laevis
Database: Alliance of Genome Resources disease annotations
Description: A coccidiosis that has material basis in protozoan Toxoplasma gondii. The parasite effects most genera of warm-blooded animals, including humans, but the primary host is the felid (cat) family. Animals are infected by eating infected meat, by ingestion of feces of a cat that has itself recently been infected, or transmission_by mother to fetus. The symptoms include bilateral, nontender cervical or axillary lymphadenopathy, fever, malaise, myalgia, hepatosplenomegaly, anemia and leukopenia.
Identifier: DOID:9965
Synonyms: disseminated toxoplasmosis; Toxoplasma gondii infection; Toxoplasma gondii infections; toxoplasmoses
Parent terms: is a coccidiosis
Evidence codes: IEA electronic annotation

Associated genes (2):
- nfkbia.L (NFKB inhibitor alpha L homeolog): implicated via orthology, IEA based on NFKBIA (Hsa)
- nfkbia.S (NFKB inhibitor alpha S homeolog): implicated via orthology, IEA based on NFKBIA (Hsa)
